Set: psmb8
Species: Homo sapiens
Database: Harmonizome dataset GeneRIF Biological Term Annotations
Description: proteasome (prosome, macropain) subunit, beta type, 8. The proteasome is a multicatalytic proteinase complex with a highly ordered ring-shaped 20S core structure. The core structure is composed of 4 rings of 28 non-identical subunits; 2 rings are composed of 7 alpha subunits and 2 rings are composed of 7 beta subunits. Proteasomes are distributed throughout eukaryotic cells at a high concentration and cleave peptides in an ATP/ubiquitin-dependent process in a non-lysosomal pathway. An essential function of a modified proteasome, the immunoproteasome, is the processing of class I MHC peptides. This gene encodes a member of the proteasome B-type family, also known as the T1B family, that is a 20S core beta subunit. This gene is located in the class II region of the MHC (major histocompatibility complex). Expression of this gene is induced by gamma interferon and this gene product replaces catalytic subunit 3 (proteasome beta 5 subunit) in the immunoproteasome. Proteolytic processing is required to generate a mature subunit. Two alternative transcripts encoding two isoforms have been identified; both isoforms are processed to yield the same mature subunit. [provided by RefSeq, Jul 2008] (NCBI Entrez Gene Database, 5696)
Set type: biological term
Association: gene-biological term associations from literature-supported statements describing functions of genes
Measurement: association by literature curation

Genes (5):
PSMB10, PSMB5, PSMB6, PSMB8, PSMB9
